Organism: Mus musculus
Source: Gene Ontology annotations
Aspect: biological process
Evidence codes: IEA electronic annotation; ISO sequence orthology

Genes annotated directly (1):
- Cad (carbamoyl-phosphate synthetase 2, aspartate transcarbamylase, and dihydroorotase): involved in, ISO; IEA

Further genes annotated to more specific terms (5):
Cda, Fzr1, Dtymk, Tk1, Cdk1

GO term: pyrimidine nucleoside biosynthetic process
The chemical reactions and pathways resulting in the formation of one of a family of organic molecules consisting of a pyrimidine base covalently bonded to a sugar ribose (a ribonucleoside) or deoxyribose (a deoxyribonucleoside).
Identifier: GO:0046134
Synonyms: pyrimidine nucleoside anabolism; pyrimidine nucleoside biosynthesis; pyrimidine nucleoside formation; pyrimidine nucleoside synthesis
Parent terms: is a pyrimidine nucleoside metabolic process; is a nucleoside biosynthetic process; is a pyrimidine-containing compound biosynthetic process
Child terms with annotated genes: pyrimidine deoxyribonucleoside biosynthetic process (4); pyrimidine ribonucleoside biosynthetic process (1)
